Organism: Homo sapiens
Source: MSigDB 2026.2.Hs, GO biological process

Members (5):
- ADAMTS12 (ADAM metallopeptidase with thrombospondin type 1 motif 12)
- MACC1 (MET transcriptional regulator MACC1)
- PTPN1 (protein tyrosine phosphatase non-receptor type 1)
- PTPN2 (protein tyrosine phosphatase non-receptor type 2)
- ESM1 (endothelial cell specific molecule 1)

Gene set: GOBP_REGULATION_OF_HEPATOCYTE_GROWTH_FACTOR_RECEPTOR_SIGNALING_PATHWAY
regulation of hepatocyte growth factor receptor signaling pathway
Exact source: GO:1902202
